Organism: Homo sapiens
Source: Enrichr library PFOCR Pathways 2023
Set type: genes read from a pathway figure of a published paper
Resource: https://pfocr.wikipathways.org/

Genes (25):
- APC (APC regulator of Wnt signaling pathway)
- ARID2 (AT-rich interaction domain 2)
- ATM (ATM serine/threonine kinase)
- BRAF (B-Raf proto-oncogene, serine/threonine kinase)
- CCND1 (cyclin D1)
- EHF (ETS homologous factor)
- ELF3 (E74 like ETS transcription factor 3)
- ERBB2 (erb-b2 receptor tyrosine kinase 2)
- ERBB3 (erb-b2 receptor tyrosine kinase 3)
- FBXW7 (F-box and WD repeat domain containing 7)
- GSK3B (glycogen synthase kinase 3 beta)
- KRAS (KRas proto-oncogene, GTPase)
- MAP2K4 (mitogen-activated protein kinase kinase 4)
- NF1 (neurofibromin 1)
- NRAS (NRAS proto-oncogene, GTPase)
- PIK3CA (phosphatidylinositol-4,5-bisphosphate 3-kinase catalytic subunit alpha)
- PIK3R1 (phosphoinositide-3-kinase regulatory subunit 1)
- PSIP1 (PC4 and SRSF1 interacting protein 1)
- PTEN (phosphatase and tensin homolog)
- PTPRK (protein tyrosine phosphatase receptor type K)
- RB1 (RB transcriptional corepressor 1)
- RNF43 (ring finger protein 43)
- RSPO3 (R-spondin 3)
- TCF7L2 (transcription factor 7 like 2)
- TP53 (tumor protein p53)

Set: PMC7445288 F6
Study: PMC7445288
